Relations of Homo sapiens TLR10 in curated interaction databases, through Pathway Commons

TLR10 interacts with ATXN3 (IntAct) [PMID 32814053]; CAT (HPRD) [PMID 16482509]; CD22 (IntAct) [PMID 25187624]; CD33 (IntAct) [PMID 25187624]; CNPY3 (BioGRID) [PMID 33961781]; ECEL1 (BioGRID) [PMID 33961781]; ECH1 (HPRD) [PMID 16482509]; F8A1 (HPRD) [PMID 16482509]; F8A2 (HPRD) [PMID 16482509]; F8A3 (HPRD) [PMID 16482509]; FBXO45 (BioGRID) [PMID 33961781]; FKBP14 (BioGRID) [PMID 33961781]; FLNA (HPRD) [PMID 16482509]; FUT7 (HPRD) [PMID 16482509]; GLDC (HPRD) [PMID 16482509]; LUC7L3 (HPRD) [PMID 16482509]; MTHFR (BioGRID) [PMID 33961781]; MYCBP2 (BioGRID) [PMID 33961781]; MYD88 (IntAct/HPRD) [PMID 15728506]; PIPSL (BioGRID) [PMID 33961781]; PTPN6 (HPRD) [PMID 16482509]; SIGLEC5 (IntAct) [PMID 25187624]; SIGLEC6 (IntAct) [PMID 25187624]; SIGLEC9 (IntAct) [PMID 25187624]; TLR1 (IntAct/HPRD) [PMID 15728506, 23155421].
TLR10 interacts with TLR2 (IntAct/HPRD) [PMID 15728506, 23155421]; TLR6 (IntAct) [PMID 23155421]; TMEM214 (BioGRID) [PMID 33961781]; TMEM223 (BioGRID) [PMID 33961781]; TMX1 (BioGRID) [PMID 33961781]; TRIM54 (IntAct/BioGRID) [PMID 31391242]; WFS1 (IntAct) [PMID 32814053].
TLR10 is in a complex with TLR1 (IntAct) [PMID 14681455, 33576548, 34180006]; TLR2 (IntAct) [PMID 14681455, 33576548, 34180006].